Disease: Hypophosphatemic Rickets
Species: Homo sapiens
Database: Rat Genome Database disease ontology annotations
Description: A disorder characterized by HYPOPHOSPHATEMIA; RICKETS; OSTEOMALACIA; resulting from lack of phosphate reabsorption by the kidneys and possible defects in vitamin D metabolism.
Identifier: DOID:9001458
Synonyms: Acquired Vitamin D Resistant Rickets; Hypocalcemic Vitamin D Resistant Rickets; Hypophosphatemia, Vitamin D-Resistant Rickets; Hypophosphatemic Ricket; Hypophosphatemic Vitamin D Resistant Rickets; Vitamin D-Resistant Rickets
Parent terms: is a hypophosphatemia; is a rickets
Child terms with annotated genes: Familial Hypophosphatemic Rickets (11)
Evidence codes: IAGP association of genotype and phenotype; IDA direct assay; ISO sequence orthology

Genes annotated directly (11):
- SLC34A3 (solute carrier family 34 member 3): IAGP from ClinVar; IAGP from ClinVar PMID:16199547; IAGP from ClinVar PMID:24176905
- CLCN5 (Cl-/H+ antiporter 5): IAGP from ClinVar PMID:10469281
- CTNS (cystinosin, lysosomal cystine transporter): IAGP from ClinVar PMID:25741868
- FAM20C (FAM20C golgi associated secretory pathway kinase): ISO PMID:22615579
- PHEX (phosphate regulating endopeptidase X-linked): IAGP from ClinVar; IAGP from ClinVar PMID:10439971; IAGP from ClinVar PMID:11004247; 7 more
- VDR (vitamin D receptor): IAGP from ClinVar; IAGP from ClinVar PMID:21168462; IAGP from ClinVar PMID:22145479; 2 more
- WDR72 (WD repeat domain 72): IAGP from ClinVar PMID:19853237; IAGP from ClinVar PMID:31959358
- FBN1 (fibrillin 1): IAGP from ClinVar PMID:25741868
- ENPP1 (ectonucleotide pyrophosphatase/phosphodiesterase 1): IAGP from ClinVar PMID:10480624; IAGP from ClinVar PMID:12881724; IAGP from ClinVar PMID:25741868
- FGF23 (fibroblast growth factor 23): IDA PMID:14988389
- GATM (glycine amidinotransferase): IAGP from ClinVar PMID:25741868

Further genes annotated to more specific terms (4):
- BGLAP (bone gamma-carboxyglutamate protein)
- DMP1 (dentin matrix acidic phosphoprotein 1)
- PTH (parathyroid hormone)
- SLC34A1 (solute carrier family 34 member 1)
